Organism: Schizosaccharomyces pombe
Source: Gene Ontology annotations
Aspect: biological process
Evidence codes: IMP mutant phenotype

Genes annotated directly (1):
- lsd1 (histone demethylase SWIRM1): involved in, IMP PMID:23260662

GO term: regulation of replication fork arrest at rDNA repeats
Any process that modulates the frequency, rate or extent of replication fork arrest at rDNA repeats.
Identifier: GO:1902681
Synonyms: regulation of replication fork arrest at ribosomal DNA repeats; regulation of replication fork blocking at rDNA repeats
Parent terms: is a regulation of chromosome organization; is a regulation of DNA-templated DNA replication
Regulates: regulates replication fork arrest at rDNA repeats
